# carpal tunnel syndrome 1

Organism: Xenopus laevis
Source: Alliance of Genome Resources disease annotations
Evidence codes: IEA electronic annotation

A carpal tunnel syndrome that has material basis in heterozygous mutation in the TTR gene on chromosome 18q12.1.

Associated genes (2):
- ttr.L (transthyretin L homeolog): implicated via orthology, IEA based on TTR (Hsa)
- ttr.S (transthyretin S homeolog): implicated via orthology, IEA based on TTR (Hsa)

Identifier: DOID:0070466
Synonyms: CTS1
Parent terms: is a autosomal dominant disease; is a carpal tunnel syndrome
